gamma ray resistance: increased
Saccharomyces cerevisiae S288C, Saccharomyces Genome Database phenotype annotations

The level of resistance to gamma radiation.

Genes whose perturbation gives this phenotype (2):
- TOP1 (DNA topoisomerase 1): null, classical genetics, gamma irradiation (1.5kGy), top1 mutant significantly more radioresistant than wild type and top2 mutant strains PMID:2167497
- IXR1 (DNA-binding transcription repressor IXR1): null, classical genetics PMID:20734765
